Organism: Bos taurus
Source: Gene Ontology annotations
Aspect: biological process
Evidence codes: IEA electronic annotation

Genes annotated directly: involved in, IEA (5):
- SLC22A1 (solute carrier family 22 member 1)
- SLC22A2 (solute carrier family 22 member 2)
- SLC22A3 (solute carrier family 22 member 3)
- SLC29A4 (solute carrier family 29 member 4)
- SLC6A2 (solute carrier family 6 member 2)

GO term: norepinephrine uptake
The directed movement of norepinephrine into a cell, typically presynaptic neurons or glial cells. Norepinephrine (3,4-dihydroxyphenyl-2-aminoethanol) is a hormone secreted by the adrenal medulla and a neurotransmitter in the sympathetic peripheral nervous system and in some tracts of the CNS. It is also the biosynthetic precursor of epinephrine.
Identifier: GO:0051620
Synonyms: levarterenol reuptake; levarterenol uptake; noradrenaline reuptake; noradrenaline uptake; norepinephrine import; norepinephrine reuptake
Parent terms: is a catecholamine uptake
